Organism: Homo sapiens
Source: Human Phenotype Ontology gene annotations

Genes with this phenotype in their diseases (2):
- CXCR2 (C-X-C motif chemokine receptor 2): WHIM syndrome 2 (OMIM:619407, 4/4)
- SEC61A1 (SEC61 translocon subunit alpha 1): severe congenital neutropenia 11 (OMIM:620674, 1/1)

Phenotype: Recurrent gingivitis
Increased susceptibility to gingivitis, as manifested by recurrent or chronic episodes of infections or inflammations of the gums (gingival tissue) that are unusual in frequency or severity for a healthy individual of the same age.
Identifier: HP:0034284
Synonyms: Chronic gingivitis; Persistent gingivitis
Parent terms: is a Gingivitis; is a Recurrent infections
